ICD10:I270
Homo sapiens, DISEASES (Jensen lab), knowledge channel; confidence from 1 to 5

Genes annotated directly: confidence 5, MedlinePlus (10):
BMPR1B CAV1 EIF2AK4 CBLN2 ACVRL1 SMAD9 KCNK3 ENG BMPR2 KCNA5
